GO0003917 dna topoisomerase type i activity
Homo sapiens, miEAA, miRWalk GO mature

microRNAs (8):
- hsa-miR-186-5p
- hsa-miR-320a-3p
- hsa-miR-484
- hsa-miR-26b-5p
- hsa-miR-192-5p
- hsa-miR-24-3p
- hsa-miR-215-5p
- hsa-miR-222-3p
